Organism: Schizosaccharomyces pombe
Source: PomBase single-locus phenotype annotations

Genes whose perturbation gives this phenotype (11):
- cut1 (separase): ptr4-1 (nucleotide_mutation, Not assayed or wild type, transcript expression level) PMID:9168469
- dhp1 (5'-3' exoribonuclease Dhp1): dhp1delta867-991 (partial_amino_acid_deletion, Not assayed or wild type, microscopy) PMID:11238999
- dss1 (proteasome regulatory particle lid subunit Dss1): dss1-49 (partial_amino_acid_deletion, Not assayed or wild type, transcript expression level) PMID:15990877; dss1delta (deletion, transcript expression level) PMID:15990877
- elf1 (AAA family ATPase Elf1): elf1delta (deletion, Immunolocalization experiment data) PMID:29844133
- nuc1 (DNA-directed RNA polymerase I core subunit Nuc1): nuc1-632 (unknown, Not assayed or wild type, Other) PMID:15161942
- pim1 (RCC1 family Ran GEF): ptr2-1 (unknown, Not assayed or wild type, microscopy) PMID:9168469
- ptr1 (E3 ubiquitin-protein ligase): ptr1-1 (unknown, Not assayed or wild type, transcript expression level) PMID:9168469
- rmn1 (MTREC (exosome adaptor) complex RNA-binding subunit Rmn1): rmn1delta (deletion, Substance quantification) PMID:22936388
- rrp6 (exosome 3'-5' exoribonuclease subunit Rrp6): rrp6delta (deletion, Immunolocalization experiment data) PMID:29844133
- uap56 (TREX complex subunit, ATP-dependent RNA helicase Uap56): uap56+ (wild_type, Knockdown, transcript expression level) PMID:15990877
- uba1 (ubiquitin-activating enzyme E1): ptr3-1 (nucleotide_mutation, Not assayed or wild type, transcript expression level) PMID:9168469

Further genes annotated to more specific terms (7):
- gle1 (nucleoporin Gle1)
- kap113 (karyopherin/importin beta family nuclear import signal receptor Kap113)
- mep33 (translation machinery associated protein Mep33)
- nup211 (nucleoporin nup211)
- nup97 (nuclear pore complex component nup97)
- rae1 (nucleoporin Rae1)
- rsm1 (zinc finger C3HC-type containing RNA export factor Rsm1)

Phenotype: increased nuclear polyadenylated mRNA level during vegetative growth
A cell phenotype observed in the vegetative growth phase of the life cycle in which the amount of polyadenylated messenger RNA (mRNA) measured in the nucleus is higher than normal. Total mRNA or a specific RNA, such as the mRNA transcribed from a gene of interest, may be affected.
Identifier: FYPO:0003119
Synonyms: increased nuclear poly(A)+ mRNA level during vegetative growth; increased nuclear polyadenylated messenger RNA level during vegetative growth; increased nuclear polyadenylated mRNA transcript level during vegetative growth
Parent terms: is a increased nuclear RNA level during vegetative growth
Child terms with annotated genes: increased total nuclear polyadenylated mRNA level during vegetative growth (8)
